Disease: autosomal recessive limb-girdle muscular dystrophy type 2X
Species: Xenopus tropicalis
Database: Alliance of Genome Resources disease annotations
Description: An autosomal recessive limb-girdle muscular dystrophy that has material basis in homozygous mutation in the BVES gene on chromosome 6q21.
Identifier: DOID:0110290
Synonyms: BVES-related condition; CARDIAC ARRHYTHMIA WITH INCREASED SERUM CREATINE KINASE; CARICK; LGMD2X; LGMDR25; limb-girdle muscular dystrophy, autosomal recessive 25
Parent terms: is a autosomal recessive limb-girdle muscular dystrophy; is a Cardiac Arrhythmias
Evidence codes: IEA electronic annotation

Associated genes (1):
- popdc1 (popeye domain cAMP effector 1): implicated via orthology, IEA based on POPDC1 (Hsa)
